S-adenosylmethionine-dependent methyltransferase activity
Homo sapiens, miEAA, miRPathDB GO Molecular function mature

microRNAs (9):
- hsa-miR-708-5p
- hsa-miR-29a-3p
- hsa-miR-1260b
- hsa-miR-29c-5p
- hsa-miR-484
- hsa-miR-95-3p
- hsa-miR-6748-5p
- hsa-miR-369-5p
- hsa-miR-346
